# homeostatic process

Organism: Drosophila melanogaster
Source: Gene Ontology annotations
Aspect: biological process
Further genes annotated only to more specific terms: 501
Evidence codes: IEA electronic annotation; IMP mutant phenotype

Any biological process involved in the maintenance of an internal steady state. Homeostasis allows cells and organisms to maintain stable internal conditions despite varying external conditions.

Genes annotated directly (1):
- Snapin (SNAP associated protein): involved in, IMP PMID:22723711

Genes annotated directly: involved in, IEA (5):
mys Plc21C Mad norpA Smox

Identifier: GO:0042592
Synonyms: homeostasis
Parent terms: is a biological_process
Child terms with annotated genes: cellular homeostasis (257); multicellular organismal-level homeostasis (148); chemical homeostasis (293)
